Organism: Homo sapiens
Source: Harmonizome dataset HMDB Metabolites of Enzymes
Set type: metabolite
Association: protein-metabolite associations by manual literature curation
Measurement: association by literature curation

Genes (34):
- APOA1 (apolipoprotein A1)
- APOA4 (apolipoprotein A4)
- APOA5 (apolipoprotein A5)
- APOB (apolipoprotein B)
- APOC3 (apolipoprotein C3)
- APOE (apolipoprotein E)
- CD36 (CD36 molecule (CD36 blood group))
- CEL (carboxyl ester lipase)
- CES1 (carboxylesterase 1)
- CETP (cholesteryl ester transfer protein)
- CPT1A (carnitine palmitoyltransferase 1A)
- CPT1B (carnitine palmitoyltransferase 1B)
- CPT2 (carnitine palmitoyltransferase 2)
- DGAT1 (diacylglycerol O-acyltransferase 1)
- DGAT2 (diacylglycerol O-acyltransferase 2)
- LIPA (lipase A, lysosomal acid type)
- LIPC (lipase C, hepatic type)
- LIPE (lipase E, hormone sensitive type)
- LIPF (lipase F, gastric type)
- LIPG (lipase G, endothelial type)
- LPL (lipoprotein lipase)
- MGLL (monoglyceride lipase)
- MOGAT1 (monoacylglycerol O-acyltransferase 1)
- MOGAT2 (monoacylglycerol O-acyltransferase 2)
- MOGAT3 (monoacylglycerol O-acyltransferase 3)
- MTTP (microsomal triglyceride transfer protein)
- P4HB (prolyl 4-hydroxylase subunit beta)
- PLB1 (phospholipase B1)
- PNLIP (pancreatic lipase)
- PNLIPRP1 (pancreatic lipase related protein 1)
- PNLIPRP2 (pancreatic lipase related protein 2 (gene/pseudogene))
- PNPLA3 (patatin like domain 3, 1-acylglycerol-3-phosphate O-acyltransferase)
- PNPLA4 (patatin like domain 4, phospholipase and triacylglycerol lipase)
- SLC27A1 (solute carrier family 27 member 1)

Set: TG(20:3n6/20:2n6/20:5(5Z,8Z,11Z,14Z,17Z))
Link: http://www.hmdb.ca/metabolites/HMDB53865
